GO term: vitamin B6 metabolic process
Species: Xenopus tropicalis
Database: Gene Ontology annotations
Description: The chemical reactions and pathways involving any of the vitamin B6 compounds: pyridoxal, pyridoxamine and pyridoxine and the active form, pyridoxal phosphate.
Identifier: GO:0042816
Synonyms: vitamin B6 metabolism
Parent terms: is a vitamin metabolic process; is a pyridine-containing compound metabolic process
Child terms with annotated genes: pyridoxine metabolic process (1); vitamin B6 biosynthetic process (2); pyridoxal 5'-phosphate metabolic process (2)
Aspect: biological process
Evidence codes: IBA biological aspect of ancestor; IEA electronic annotation

Genes annotated directly (2):
- pdxk (pyridoxal kina): acts upstream of or within, IEA
- plpbp (pyridoxal phosphate binding protein): involved in, IBA

Further genes annotated to more specific terms (1):
- pnpo (pyridoxamine 5'-phosphate oxidase)
